# autosomal recessive spinocerebellar ataxia 18

Organism: Caenorhabditis elegans
Source: Alliance of Genome Resources disease annotations
Evidence codes: IEA electronic annotation

An autosomal recessive cerebellar ataxia that is characterized by delayed psychomotor development, severely impaired gait due to cerebellar ataxia, ocular movement abnormalities, and intellectual disability and that has material basis in homozygous mutation in the GRID2 gene on chromosome 4q22.

Associated genes (1):
- glr-7 (GLutamate Receptor family (AMPA)): implicated via orthology, IEA based on GRID2 (Hsa), Grid2 (Mmu)

Identifier: DOID:0080042
Synonyms: SCAR18
Parent terms: is a autosomal recessive cerebellar ataxia
